Saccharomyces cerevisiae JAY291: curated Gene Ontology annotations
Source: UniProt-GOA
Evidence codes: ISS sequence or structural similarity

Knl1/Spc105 complex (cellular component, GO:0180019)
- KRE28 (Outer kinetochore KNL1 complex subunit KRE28): part of, ISS

cytoplasm (cellular component, GO:0005737)
- DEF1 (RNA polymerase II degradation factor 1): located in, ISS
- TDA2 (Topoisomerase I damage affected protein 2): located in, ISS
- SHE2 (She2p): located in, ISS

endoplasmic reticulum membrane (cellular component, GO:0005789)
- SEC11 (Signal peptidase complex catalytic subunit SEC11): located in, ISS

kinetochore (cellular component, GO:0000776)
- KRE28: located in, ISS

mitochondrial inner membrane (cellular component, GO:0005743)
- INA17 (Inner membrane assembly complex subunit 17): located in, ISS

mitochondrion (cellular component, GO:0005739)
- CCM1 (Mitochondrial 15S rRNA processing factor CCM1): located in, ISS
- SHE10 (Outer spore wall assembly protein SHE10): located in, ISS

nucleus (cellular component, GO:0005634)
- DEF1: located in, ISS
- SHE2: located in, ISS
- KRE28: located in, ISS

vacuolar membrane (cellular component, GO:0005774)
- C1Q_02588 (Vacuolar membrane protease): located in, ISS

homologous chromosome orientation in meiotic metaphase I (biological process, GO:0031619)
- KRE28: involved in, ISS

regulation of meiosis I spindle assembly checkpoint (biological process, GO:1905325)
- KRE28: involved in, ISS

signal peptidase activity (molecular function, GO:0009003)
- SEC11: enables, ISS
